increased cellular ornithine level
Schizosaccharomyces pombe, PomBase single-locus phenotype annotations

A cell phenotype observed in the vegetative growth phase of the life cycle in which the amount of L-ornithine measured in a cell is higher than normal.

Identifier: FYPO:0001569
Synonyms: increased cellular L-ornithine level; increased cellular ornithine level during vegetative growth
Parent terms: is a increased level of substance in cell during vegetative growth

Genes whose perturbation gives this phenotype (1):
- bhd1 (folliculin bhd1): bhd1delta (deletion, Substance quantification) PMID:17556368
